posttranscriptional regulation of gene expression (GO:0010608)
Caenorhabditis elegans, WormEnrichr library GO Biological Process GeneRIF Predicted zscore

Set type: genes predicted for the term from their co-expression with genes already linked to it

Genes (200):
mask-1, M116.5, Y48G1C.8, ythc-2, nos-3, F20G4.2, dgk-4, hrpk-2, rict-1, hsr-9, lin-36, rrf-3, snpc-4, rme-2, wago-1, ccep-97, fcd-2, usp-48, hrpu-1, taf-6.2, sumv-1, F31F6.3, sqv-5, ergo-1, wrn-1,
gcn-2, npp-21, Y56A3A.16, sin-3, polq-1, R119.1, let-711, Y57A10A.4, F45F2.10, let-363, set-9, pqn-59, npp-6, C28A5.1, sinh-1, dog-1, icp-1, C27F2.7, glp-1, imb-2, Y53F4B.9, isw-1, sftb-1, klp-18, arid-1,
aspm-1, met-2, rtel-1, nefr-1, H05L14.2, smgl-2, pole-1, C32D5.10, bath-34, apc-17, msh-6, gei-6, lex-1, duo-3, spr-5, chs-1, apc-1, F26G1.1, sup-17, zyg-9, gla-3, gon-4, gsox-1, nos-1, emb-5,
gls-1, athp-1, ppm-1.D, Y57A10A.1, athp-2, kin-4, ced-3, ubr-5, dock-11, Y65A5A.2, scc-3, T26A5.2, npp-3, T07C4.3, top-2, sas-1, scc-1, set-24, C10G11.6, clk-2, imb-3, npp-8, smc-3, par-4, npp-14,
ptc-1, K12D12.5, mcm-2, rga-3, npp-7, W09D6.1, xpc-1, hira-1, K11H3.4, bltp-2, Y59A8B.21, set-5, lin-13, par-3, Y35H6.3, mre-11, wdr-5.3, cec-6, trr-1, msh-5, K11H3.8, rod-1, mrp-7, smc-4, K05C4.4,
Y119C1A.1, rcor-1, plk-1, dna-2, npp-9, F54B3.1, cdt-2, T19B4.5, npp-15, C50F2.2, pold-1, sel-5, tim-1, nmy-2, mut-7, Y41D4B.4, dhc-1, pid-5, rmh-1, mus-101, smc-6, picd-1, htp-3, let-765, atl-1,
ifet-1, H04D03.2, coh-4, msh-2, xpo-1, citk-2, gld-4, klp-19, him-1, ztf-20, mip-2, F54E12.2, parp-1, ect-2, ints-1, wee-1.3, spd-5, Y48G1BL.5, prg-1, gldr-2, glh-3, eel-1, K09D9.12, pqe-1, attf-3,
ani-1, Y57A10A.31, F33E11.3, prp-8, hcp-1, T24B8.7, hcp-4, xpf-1, atm-1, duo-1, mel-28, D1044.6, tbcd-1, B0511.12, cye-1, hrde-1, btf-1, sep-1, thoc-2, cbd-1, Y82E9BR.2, ama-1, scc-2, npp-10, him-17
